Set: PMC9538974-JCB 202111137 TableS3.xlsx-AD16 EX527 Down Genes GO BP-Unnamed 75
Species: Homo sapiens
Database: Enrichr library Rummagene signatures
Study: PMC9538974
Set type: gene sets mined from supplementary tables of open-access papers
Resource: https://rummagene.com/

Labelled down (20):
THY1, PLAUR, MDFI, PEX7, P3H1, CILP, GLI2, EFEMP2, NLGN4Y, ECHDC1, RETSAT, NLGN4X, RNF125, AKIRIN2, CASP8, LBP, HDAC1, VEGFA, IGFBP2, AQP3
